Transcription factor: ZNF691 (zinc finger protein 691)
Species: Homo sapiens
Database: ChEA3 tissue library, ovary
Content: genes co-expressed with the factor in samples of this tissue

Co-expressed genes (300):
ZSCAN9, MS4A8, RP11-400K9.1, ZC2HC1C, RPL7P26, RPL21P11, RP11-734J24.1, AC068533.7, RP11-445N18.3, CTC-505O3.1, RP11-26H16.1, RPL23AP18, EIF4A2P4, GAPDHP67, RP11-83M16.1, RP11-366L18.1, RPL7P45, RP11-366M4.1, RP11-1099M24.8, AC004938.5, NANS, RP1-49C23.1, YIPF1, PCOTH, AC006539.2,
RP11-156F23.2, RPL23AP15, TADA1, MANBAL, RP11-112N19.2, RP11-416L21.1, PRH1, HMGB1P31, RPL30P4, EIF4E2P2, AP000281.1, AC104634.3, HNRNPA1P19, ZC3HC1, RP1-177A13.1, RPS6P16, HMGB1P9, RP5-1061H20.3, SSMEM1, RP11-383G10.3, RP11-16F15.2, RP11-504G3.4, HMGB1P12, MDH2, STX19,
GLYATL3, HSPE1P6, DAMA-236L13.19, RPS4XP7, RP11-240E2.2, RP11-30K9.1, MTND4P11, RP11-626A5.2, RP11-230C9.1, RPS15AP24, NACAP5, RP1-138B7.4, CHCHD2P5, RPL21P121, EXOSC8, RP11-160N1.11, LY6G6D, RP4-682E18.1, PCDH8P1, AIFM1P1, RP11-535N6.2, SUMO2P3, RP11-701B6.1, GAPDHP42, PRMT5P1,
AP000275.64, RP11-169D4.3, ATG4AP1, DEFA6, RP11-68D16.1, RP11-123C5.5, RP11-43A1.1, RP11-368M16.7, OR7D1P, RP11-319C21.1, AB019441.29, TMEM238L, RP11-378J18.6, RP11-432I13.5, APOBEC1, RP1-7G5.5, RP11-680G24.1, RP11-116B19.2, TRIM60P17, RPL21P103, RPL3P10, NACAP6, RP1-128O3.5, RP11-405A12.1, FAM24B,
RP5-878I13.1, RP11-111F5.6, CH17-248H7.3, AC004837.3, RP11-807E13.2, RP11-57C19.2, RP11-151F5.2, CYCSP38, AC007041.2, ADPRM, RPL21P39, ZNF971P, BNIP1, RP13-580B18.1, PHGR1, EPS8L3, H3P44, ALG3P1, AC024937.2, AC074121.4, AC004004.2, RPL34P18, PEBP1P2, RP1-273G13.2, RP11-203F10.6,
RP11-84H6.1, NDUFS2, OR7D4, AC013262.1, AC005077.5, RPL7AP65, EEF1A1P21, UBE2V2P2, RP11-552E4.3, PFN1P11, RPS15AP38, APOOP4, RPL13AP23, ZNF18, INSL3, RP11-73B2.6, C1orf53, AC079922.2, CTD-2244C20.1, ARL6IP1P3, OLFM4, USP9YP4, RP11-681N23.1, ARPC3P5, RPS20P2,
MYO1A, DUX4L4, RPL30P7, KRT18P48, GPA33, OR5AN1, RP11-726G23.12, AC009965.1, RP11-719K4.3, RP11-200A13.2, RP11-546B8.5, RP11-254G11.1, PHB1P14, PSPHP1, HSPE1P2, RFKP2, PARP4P3, RSL24D1P4, PPIAP19, CMB9-14B22.1, RPL12P27, UBA52P7, PRSS3, MTCO1P42, GGNBP1,
DUX4L28, TMEM143, RPL7P44, KRT18P49, RP11-381E24.1, RPL7P48, MCRIP2P1, SRI, TPT1P14, PRR13, DDC, PPIAP11, CTD-2290P7.1, RPL37P1, RPS12P18, EEF1GP4, FAM3D, AC005019.2, RP11-234B24.6, AC091633.2, KB-226F1.4, PSMC1P3, RP11-27M5.1, LGALS4, HNRNPCP4,
RP11-956J14.2, PPIAP33, PEX11B, CYP2S1, RPS20P14, PIGU, CDX2, PABPC5, KRT18P46, RPS27AP3, AC021016.7, SMIM24, RPL21P131, RPL5P28, PRH1-PRR4, SFTPC, BBS4, CAMKMT, TXNP4, GSS, SFTPA1, RP11-415K20.1, RPL30P14, MRPL2, POLR1H,
RP11-118F2.2, RPL19P21, RP11-219G10.1, RPL12P12, PDCD5P2, CTD-2515H24.1, MED4, C8orf74, TRMT61B, CCT5P1, SPDYE17, PABPC1P3, RP11-433O3.1, RPL12P36, RPL27AP, ATF4P4, MTCO1P18, RP11-613H2.2, BNIP3P17, ZNF625-ZNF20, RP11-466F5.4, FAM238B, RP11-436H11.1, SLC25A5P3, THAP10,
RAMACL, RP11-572P18.1, LSM10, RP11-662B19.1, RP11-1212A22.7, SBDS, RPL7P47, PSMA6P1, PPIAP16, HMOX2, GPR75-ASB3, RPS27AP1, RPL12P32, ZHX1-C8orf76, KRT18P66, RP11-216M21.9, METTL18, NPIPB7, DPEP1, CTD-2224J9.8, RPL36P2, AC097711.1, RP11-336N8.3, TRIM34, RPS4XP11,
RP11-407P18.1, RPL7P56, RP11-385J1.3, MRPL32, RP11-522B15.6, TPI1P4, RP3-507I15.1, RP11-267D19.2, SLC18A2, RP11-393N4.2, RP3-522P13.1, TMSB4Y, BTF3L4P2, RP11-330L19.2, RPL21P28, AC009413.2, RP11-12D5.5, IGHVII-28-2, MBLAC1, EEF1E1-BLOC1S5, PPIAP6, RP11-613M5.2, NOB1, MYL6P5, GMCL2
